Organism: Gallus gallus
Source: Gene Ontology annotations
Aspect: biological process
Evidence codes: ISS sequence or structural similarity

Genes annotated directly (1):
- UBIAD1 (UbiA prenyltransferase domain containing 1): involved in, ISS

Further genes annotated to more specific terms (23):
- A0A8V0Z084
- A0A8V1AKK7
- AMOTL2 (angiomotin like 2)
- CDH5 (cadherin 5)
- COL18A1 (collagen, type XVIII, alpha 1)
- CUL3 (cullin 3)
- DSP (desmoplakin)
- EMID1 (EMI domain containing 1)
- EZR (ezrin)
- HPSE (heparanase)
- KCTD10 (potassium channel tetramerization domain containing 10)
- MARVELD2 (MARVEL domain containing 2)
- MSN (moesin)
- PECAM1
- PPP1R16B (protein phosphatase 1 regulatory subunit 16B)
- RAP1B (RAP1B, member of RAS oncogene family)
- RAPGEF2 (Rap guanine nucleotide exchange factor 2)
- RAPGEF3 (Rap guanine nucleotide exchange factor 3)
- RDX (radixin)
- STC1 (stanniocalcin 1)
- TJP1 (tight junction protein 1)
- TJP2 (tight junction protein 2)
- TJP3 (tight junction protein 3)

GO term: endothelial cell development
The progression of an endothelial cell over time, from its formation to the mature structure.
Identifier: GO:0001885
Parent terms: is a epithelial cell development; part of endothelial cell differentiation
Child terms with annotated genes: endothelial cell morphogenesis (5); establishment of endothelial barrier (18)
